# response to insulin (GO:0032868)

Organism: Danio rerio
Source: FishEnrichr library GO Biological Process GeneRIF Predicted zscore
Set type: genes predicted for the term from their co-expression with genes already linked to it

Genes (75):
scube1, arl6, gdnfa, znf385c, cetn4, galr2b, fgf23, myod1, npas4l, fdx1b, ndel1b, musk, lhcgr, gcgrb, sim1a, smad7, ifng1r, dnaaf11, egr2b, abrab, slc4a1b, cap2, pdha1b, dmrt1, pcdh15a,
avpr1ab, twsg1a, mthfd1a, hsp70.3, crb2a, rgs4, zic3, cyp11a1.2, hsp90aa1.2, pgr, nr5a1a, LOC100149700, mtf1, crb3a, ndr2, atf6, lef1, mboat4, ly86, gsdf, sycp1, gal, cyp21a2, nkx2-5, tshz3b,
asic1a, pth4, diras1a, tmem41b, nphs1, mul2, cxcr2, sox17, prok2, cc2d2a, tfpi2, tgfb1a, elovl5, lgr4, mespaa, six1b, cyp19a1a, fgf1a, egfra, spns2, daw1, spred2b, aicda, tcf21, rhol
